Set: PMC8168470-Table 5.xlsx-Casp-4 GSDMD up-E-MTAB-7961-kindey
Species: Homo sapiens
Database: Enrichr library Rummagene signatures
Study: PMC8168470, E-MTAB-7961
Set type: gene sets mined from supplementary tables of open-access papers
Resource: https://rummagene.com/

Labelled up (43):
ACTN4, ANXA1, ANXA2, ANXA2P2, ARRB1, ASAH1, BLMH, CAPG, CLIC4, CSF1, CSRP1, DAG1, DDAH2, ECM1, FABP4, FAS, FSCN1, GSTM1, GSTM5, LMNA, LRP1, LYN, MAP1B, MMP2, MRC1,
MYLK, NCF2, NENF, NRP1, NRP2, OPTN, PLOD3, PLTP, PPM1F, PSD3, RAB6B, RHOC, ROBO1, TIE1, TIMP2, TPM4, UCHL1, VAT1
